Organism: Mus musculus
Source: RegNetwork

Targets (3):
Rbck1, Sharpin, Six4

Regulator: Eya2 (EYA transcriptional coactivator and phosphatase 2)
